GO term: oxylipin biosynthetic process
Species: Aspergillus nidulans FGSC A4
Database: Gene Ontology annotations
Description: The chemical reactions and pathways resulting in the formation of any oxylipin, any of a group of biologically active compounds formed by oxidative metabolism of polyunsaturated fatty acids.
Identifier: GO:0031408
Synonyms: oxylipin anabolism; oxylipin biosynthesis; oxylipin formation; oxylipin synthesis
Parent terms: is a oxylipin metabolic process; is a carboxylic acid biosynthetic process
Aspect: biological process
Evidence codes: IDA direct assay; IMP mutant phenotype

Genes annotated directly (2):
- ANIA_05028 (protein ppoC): acts upstream of or within, IMP PMID:15590815; IMP PMID:16420358
- ppoA: acts upstream of or within, IDA PMID:19286665; IMP PMID:14699095; IMP PMID:15590815; IMP PMID:16420358
